# regulation of cell projection assembly

Organism: Canis lupus familiaris
Source: Gene Ontology annotations
Aspect: biological process
Evidence codes: IBA biological aspect of ancestor; IEA electronic annotation

Any process that modulates the rate, frequency, or extent of cell projection assembly.

Genes annotated directly (1):
- FAM110C (family with sequence similarity 110 member C): involved in, IBA; IEA

Further genes annotated to more specific terms (124):
- EPS8L1 (EPS8 signaling adaptor L1)
- ARAP1 (ArfGAP with RhoGAP domain, ankyrin repeat and PH domain 1)
- TESK1 (testis associated actin remodelling kinase 1)
- WASF2 (WASP family member 2)
- EPS8L2 (EPS8 signaling adaptor L2)
- MYO3A (myosin IIIA)
- MYO3B (myosin IIIB)
- EPS8L3 (EPS8 signaling adaptor L3)
- MIEN1 (migration and invasion enhancer 1)
- GSK3B (glycogen synthase kinase 3 beta)
- ARHGAP24 (Rho GTPase activating protein 24)
- TNF (tumor necrosis factor)
- PPP1R35 (protein phosphatase 1 regulatory subunit 35)
- KCTD10 (potassium channel tetramerization domain containing 10)
- CCL21 (C-C motif chemokine ligand 21)
- CDC42EP1 (CDC42 effector protein 1)
- HAP1 (huntingtin associated protein 1)
- GDI2 (GDP dissociation inhibitor 2)
- PODXL (podocalyxin like)
- ENTR1 (endosome associated trafficking regulator 1)
- CCP110 (centriolar coiled-coil protein 110)
- LOC119866928 (cell division control protein 42 homolog)
- SYNE2 (spectrin repeat containing nuclear envelope protein 2)
- PRKCD (protein kinase C delta)
- HCK (HCK proto-oncogene, Src family tyrosine kinase)
- IL5 (interleukin 5)
- A0A8I3P5T9
- CEP97 (centrosomal protein 97)
- TMEM216 (transmembrane protein 216)
- IFT140 (intraflagellar transport 140)
- TBC1D30 (TBC1 domain family member 30)
- EPS8 (EGFR pathway substrate 8, signaling adaptor)
- FER (FER tyrosine kinase)
- RAB29 (RAB29, member RAS oncogene family)
- LIMA1 (LIM domain and actin binding 1)
- HRAS (HRas proto-oncogene, GTPase)
- ODF2L (outer dense fiber of sperm tails 2 like)
- CDC42EP3 (CDC42 effector protein 3)
- DYNLT2B (dynein light chain Tctex-type 2B)
- MPHOSPH9 (M-phase phosphoprotein 9)
- A0A8I3Q4R3
- ATP8B1 (ATPase phospholipid transporting 8B1)
- EVI5L (ecotropic viral integration site 5 like)
- RAC3 (Rac family small GTPase 3)
- ATG3 (autophagy related 3)
- CAPZB (capping actin protein of muscle Z-line subunit beta)
- RAP2A (RAP2A, member of RAS oncogene family)
- PLEKHM1 (pleckstrin homology and RUN domain containing M1)
- NEURL1 (neuralized E3 ubiquitin protein ligase 1)
- NRP1 (neuropilin 1)
- SAXO1 (stabilizer of axonemal microtubules 1)
- TRPM2 (transient receptor potential cation channel subfamily M member 2)
- RAB5A (RAB5A, member RAS oncogene family)
- CSF2 (colony stimulating factor 2)
- AKIRIN1 (akirin 1)
- RABEP2 (rabaptin, RAB GTPase binding effector protein 2)
- NDEL1 (nudE neurodevelopment protein 1 like 1)
- CNTROB (centrobin, centriole duplication and spindle assembly protein)
- LUZP1 (leucine zipper protein 1)
- OCLN (occludin)
- IFT88 (intraflagellar transport 88)
- SH3YL1 (SH3 and SYLF domain containing 1)
- RAB17 (RAB17, member RAS oncogene family)
- KCTD17 (potassium channel tetramerization domain containing 17)
- ODAD3 (outer dynein arm docking complex subunit 3)
- ABITRAM (actin binding transcription modulator)
- COBL (cordon-bleu WH2 repeat protein)
- MNS1 (meiosis specific nuclear structural 1)
- LPAR1 (lysophosphatidic acid receptor 1)
- CDC42EP2 (CDC42 effector protein 2)
- RAB11FIP3 (RAB11 family interacting protein 3)
- SEPTIN7 (septin 7)
- TAPT1 (transmembrane anterior posterior transformation 1)
- ATG5 (autophagy related 5)
- WNT1 (Wnt family member 1)
- MCIDAS (multiciliate differentiation and DNA synthesis associated cell cycle protein)
- GPM6A (glycoprotein M6A)
- LOC403934 (cell division cycle 42)
- PALM (paralemmin)
- STK26 (serine/threonine kinase 26)
- MAPK15 (mitogen-activated protein kinase 15)
- MARCHF7 (membrane associated ring-CH-type finger 7)
- EPHA2 (EPH receptor A2)
- TWF2 (twinfilin actin binding protein 2)
- WDR44 (WD repeat domain 44)
- CAV1 (caveolin 1)
- ABI3 (ABI family member 3)
- CCDC88A (coiled-coil domain containing 88A)
- ARHGAP35 (Rho GTPase activating protein 35)
- IFT20 (intraflagellar transport 20)
- CORO1C (coronin 1C)
- RAC2 (Rac family small GTPase 2)
- TRIM32 (tripartite motif containing 32)
- DOCK11 (dedicator of cytokinesis 11)
- CDC42 (cell division cycle 42)
- DMTN (dematin actin binding protein)
- SYNE1 (spectrin repeat containing nuclear envelope protein 1)
- CDC42EP4 (CDC42 effector protein 4)
- SDCCAG8 (SHH signaling and ciliogenesis regulator SDCCAG8)
- YAP1 (Yes1 associated transcriptional regulator)
- AVIL (advillin)
- CEP135 (centrosomal protein 135)
- NCKAP1 (NCK associated protein 1)
- MSTN (myostatin)
- TBC1D7 (TBC1 domain family member 7)
- DCDC2 (doublecortin domain containing 2)
- RALA (RAS like proto-oncogene A)
- RAB11A (RAB11A, member RAS oncogene family)
- MYO10 (myosin X)
- CROCC (ciliary rootlet coiled-coil, rootletin)
- ZMYND10 (zinc finger MYND-type containing 10)
- WRAP73 (WD repeat containing, antisense to TP73)
- ODF2 (outer dense fiber of sperm tails 2)
- PLD1 (phospholipase D1)
- RAB10 (RAB10, member RAS oncogene family)
- KATNIP (katanin interacting protein)
- RCC2 (regulator of chromosome condensation 2)
- ANLN (anillin, actin binding protein)
- DYNC2LI1 (dynein cytoplasmic 2 light intermediate chain 1)
- F2RL1 (F2R like trypsin receptor 1)
- DEF8 (differentially expressed in FDCP 8 homolog)
- KIF9 (kinesin family member 9)
- CDC42EP5 (CDC42 effector protein 5)
- TWF1 (twinfilin actin binding protein 1)

Identifier: GO:0060491
Parent terms: is a regulation of cell projection organization; is a regulation of cellular component biogenesis
Regulates: regulates cell projection assembly
Child terms with annotated genes: regulation of plasma membrane bounded cell projection assembly (124)
